lamin binding
Rattus norvegicus, Gene Ontology annotations

Binding to lamin; any of a group of intermediate-filament proteins that form the fibrous matrix on the inner surface of the nuclear envelope.

Identifier: GO:0005521
Parent terms: is a protein binding
Aspect: molecular function
Evidence codes: IBA biological aspect of ancestor; IDA direct assay; IEA electronic annotation; IPI physical interaction; ISO sequence orthology; TAS traceable author statement

Genes annotated directly (8):
- Dmd (dystrophin): enables, IPI with Lmnb1 PMID:21886794
- Hnrnpk (heterogeneous nuclear ribonucleoprotein K): enables, IPI with Lmna PMID:16518874
- Narf (nuclear prelamin A recognition factor): enables, IBA; ISO
- Ppp1cc (protein phosphatase 1 catalytic subunit gamma): enables, IPI with Lmna PMID:17683050
- Ppp4c (protein phosphatase 4, catalytic subunit): enables, IDA PMID:16830232
- Prnp (prion protein): enables, IPI with Lmnb1 PMID:21277044
- Tmpo (thymopoietin): enables, TAS PMID:7737115
- Tor1aip1 (torsin 1A interacting protein 1): enables, IDA PMID:7721789

Genes annotated directly: enables, IEA; ISO (7):
- Akap8l (A-kinase anchoring protein 8 like)
- Bnip3l (BCL2 interacting protein 3 like)
- Pkp1 (plakophilin 1)
- Plcb1 (phospholipase C beta 1)
- Sun1 (Sad1 and UNC84 domain containing 1)
- Sun2 (Sad1 and UNC84 domain containing 2)
- Tmem201 (transmembrane protein 201)

Genes annotated directly: enables, ISO (4):
- Ifi27 (interferon, alpha-inducible protein 27)
- Mlip (muscular LMNA-interacting protein)
- Shmt1 (serine hydroxymethyltransferase 1)
- Syne1 (spectrin repeat containing nuclear envelope protein 1)
